# H3K4me3_keratinocyte_hg19_1 (part 4 of 4)

Organism: Homo sapiens
Source: Harmonizome dataset ENCODE Histone Modification Site Profiles
Set type: histone modification site profile
Association: gene-histone modification site profile associations by modification of histone near gene in cell line
Measurement: histone DNA-binding by ChIP-seq

Genes, continued:
PART1, PARVA, PASD1, PASK, PATJ, PATL1, PATZ1, PAWR, PAX2, PAX5, PAX9, PAXBP1, PAXBP1-AS1, PAXIP1, PAXX, PBDC1, PBK, PBLD, PBRM1, PBX1, PBX2, PBX3, PBX4, PBXIP1, PC,
PCBD1, PCBD2, PCBP1, PCBP1-AS1, PCBP2, PCBP4, PCCA, PCCB, PCDH1, PCDH10, PCDH17, PCDH18, PCDH19, PCDH20, PCDH7, PCDH9, PCDHAC1, PCDHAC2, PCDHB1, PCDHGA1, PCDHGA10, PCDHGA11, PCDHGA12, PCDHGA2, PCDHGA3,
PCDHGA6, PCDHGA7, PCDHGA9, PCDHGB1, PCDHGB3, PCDHGB4, PCDHGB5, PCDHGB6, PCDHGB7, PCDHGC3, PCDHGC4, PCDHGC5, PCED1A, PCF11, PCGF1, PCGF2, PCGF3, PCGF5, PCGF6, PCID2, PCIF1, PCK2, PCLAF, PCLO, PCM1,
PCMT1, PCMTD1, PCMTD2, PCNA, PCNA-AS1, PCNP, PCNT, PCNX1, PCNX2, PCNX3, PCNX4, PCOLCE2, PCOTH, PCP4L1, PCSK1N, PCSK4, PCSK5, PCSK6, PCSK7, PCSK9, PCTP, PCYOX1, PCYOX1L, PCYT1A, PCYT2,
PDAP1, PDCD1, PDCD10, PDCD11, PDCD1LG2, PDCD2, PDCD2L, PDCD4, PDCD5, PDCD6, PDCD6IP, PDCD7, PDCL, PDCL3, PDE12, PDE1B, PDE1C, PDE3A, PDE3B, PDE4A, PDE4D, PDE4DIP, PDE5A, PDE6D, PDE7A,
PDE7B, PDE8A, PDE9A, PDF, PDGFB, PDGFC, PDGFD, PDGFRA, PDGFRL, PDHA1, PDHB, PDHX, PDIA3, PDIA3P1, PDIA4, PDIA5, PDIA6, PDIK1L, PDK1, PDK2, PDK3, PDK4, PDLIM1, PDLIM2, PDLIM3,
PDLIM4, PDLIM5, PDLIM7, PDP1, PDP2, PDPK1, PDPR, PDRG1, PDS5A, PDS5B, PDSS1, PDSS2, PDX1, PDXDC1, PDXDC2P-NPIPB14P, PDXK, PDXP, PDZD11, PDZD7, PDZD8, PDZD9, PDZK1, PDZK1IP1, PDZRN3, PDZRN4,
PEA15, PEAK1, PEAR1, PEBP1, PECR, PEF1, PEG10, PELI1, PELI2, PELI3, PELO, PELP1, PEMT, PENK, PEPD, PER1, PER2, PER3, PES1, PET100, PET117, PEX1, PEX10, PEX11A, PEX11B,
PEX11G, PEX12, PEX13, PEX14, PEX16, PEX19, PEX2, PEX26, PEX3, PEX39, PEX5, PEX5L, PEX6, PEX7, PF4, PF4V1, PFAS, PFDN1, PFDN2, PFDN4, PFDN5, PFKFB2, PFKFB3, PFKFB4, PFKL,
PFKM, PFKP, PFN1, PFN2, PFN4, PGAM1, PGAM5, PGAP1, PGAP2, PGAP3, PGBD1, PGBD2, PGBD4, PGCKA1, PGD, PGF, PGGHG, PGGT1B, PGK1, PGLS, PGM1, PGM2, PGM2L1, PGM3, PGM5,
PGM5P2, PGP, PGPEP1, PGRMC1, PGRMC2, PGS1, PHACTR4, PHAF1, PHAX, PHB1, PHB2, PHC1, PHC3, PHETA1, PHETA2, PHF1, PHF10, PHF11, PHF12, PHF13, PHF14, PHF19, PHF2, PHF20, PHF20L1,
PHF21A, PHF21B, PHF23, PHF24, PHF3, PHF5A, PHF6, PHF8, PHGDH, PHIP, PHKA1, PHKA2, PHKB, PHKG2, PHLDA2, PHLDA3, PHLDB1, PHLDB2, PHLDB3, PHOSPHO1, PHOSPHO2, PHOSPHO2-KLHL23, PHOX2A, PHOX2B, PHPT1,
PHRF1, PHTF1, PHTF2, PHYH, PHYHD1, PHYHIP, PHYHIPL, PHYKPL, PI16, PI4K2A, PI4K2B, PI4KA, PI4KB, PIANP, PIAS1, PIAS2, PIAS3, PIAS4, PIBF1, PICK1, PID1, PIDD1, PIERCE1, PIEZO1, PIF1,
PIGA, PIGB, PIGC, PIGF, PIGG, PIGH, PIGK, PIGL, PIGM, PIGN, PIGO, PIGP, PIGQ, PIGS, PIGT, PIGU, PIGV, PIGW, PIGX, PIGY, PIGZ, PIH1D1, PIH1D2, PIK3AP1, PIK3C3,
PIK3CA, PIK3CD, PIK3IP1, PIK3R1, PIK3R2, PIK3R3, PIK3R4, PIKFYVE, PILRB, PIM1, PIM2, PIM3, PIMREG, PIN1, PIN4, PINK1, PINX1, PIP4K2A, PIP4K2B, PIP4K2C, PIP5K1A, PIP5K1B, PIP5K1C, PIP5KL1, PIR,
PIR-FIGF, PISD, PISRT1, PITHD1, PITPNA, PITPNB, PITPNC1, PITPNM1, PITPNM3, PITRM1, PITX1, PIWIL3, PJA1, PJA2, PJVK, PKD1, PKD2, PKD2L2, PKDCC, PKHD1L1, PKIA, PKIB, PKIG, PKMYT1, PKN2,
PKN3, PKNOX1, PKNOX2, PKP3, PKP4, PLA2G12A, PLA2G15, PLA2G1B, PLA2G3, PLA2G4A, PLA2G4C, PLA2G4D, PLA2G4E, PLA2G4F, PLA2G6, PLA2G7, PLA2R1, PLAA, PLAAT1, PLAAT2, PLAAT3, PLAAT4, PLAAT5, PLAC8, PLAC9,
PLAG1, PLAGL1, PLAGL2, PLAT, PLAU, PLAUR, PLBD1, PLBD2, PLCB1, PLCB3, PLCB4, PLCD1, PLCD3, PLCD4, PLCE1, PLCG1, PLCG2, PLCL1, PLCL2, PLCXD1, PLCXD2, PLD1, PLD2, PLD3, PLD5,
PLD6, PLEK2, PLEKHA1, PLEKHA2, PLEKHA3, PLEKHA4, PLEKHA5, PLEKHA7, PLEKHA8, PLEKHA8P1, PLEKHB1, PLEKHB2, PLEKHD1, PLEKHF1, PLEKHF2, PLEKHG1, PLEKHG4, PLEKHG5, PLEKHG6, PLEKHG7, PLEKHH1, PLEKHH2, PLEKHH3, PLEKHJ1, PLEKHM1P1,
PLEKHM2, PLEKHM3, PLEKHN1, PLEKHO1, PLEKHO2, PLGRKT, PLIN2, PLIN3, PLK1, PLK3, PLK4, PLLP, PLOD1, PLOD2, PLOD3, PLP2, PLPBP, PLPP1, PLPP2, PLPP3, PLPP4, PLPP5, PLPP6, PLPPR1, PLPPR2,
PLPPR4, PLPPR5, PLRG1, PLS1, PLS3, PLSCR1, PLSCR3, PLSCR4, PLTP, PLXDC1, PLXDC2, PLXNA2, PLXNA3, PLXNB1, PLXNB2, PLXNB3, PLXNC1, PLXND1, PM20D1, PM20D2, PMAIP1, PMEL, PMF1, PMF1-BGLAP, PML,
PMM1, PMM2, PMPCA, PMPCB, PMS1, PMS2, PMS2P1, PMS2P3, PMS2P4, PMS2P5, PMVK, PNISR, PNKD, PNKP, PNLIPRP3, PNMA1, PNMA2, PNMA8A, PNMT, PNN, PNO1, PNOC, PNP, PNPLA2, PNPLA3,
PNPLA4, PNPLA5, PNPLA6, PNPLA7, PNPLA8, PNPO, PNPT1, PNRC1, PNRC2, POC1A, POC1B, POC1B-GALNT4, POC5, PODNL1, PODXL, PODXL2, POF1B, POFUT1, POFUT2, POFUT3, POFUT4, POGK, POGLUT1, POGLUT2, POGLUT3,
POGZ, POLA1, POLA2, POLB, POLD1, POLD2, POLD3, POLD4, POLDIP2, POLDIP3, POLE, POLE2, POLE3, POLE4, POLG, POLG2, POLH, POLI, POLK, POLL, POLM, POLQ, POLR1A, POLR1B, POLR1C,
POLR1D, POLR1G, POLR2A, POLR2B, POLR2C, POLR2D, POLR2E, POLR2F, POLR2G, POLR2H, POLR2I, POLR2J, POLR2J2, POLR2J3, POLR2J4, POLR2K, POLR2L, POLR2M, POLR3A, POLR3B, POLR3C, POLR3D, POLR3E, POLR3F, POLR3G,
POLR3GL, POLR3H, POLR3K, POLRMT, POM121, POM121C, POM121L2, POMC, POMGNT1, POMGNT2, POMK, POMP, POMT1, POMT2, POMZP3, PON2, PON3, POP1, POP4, POP5, POP7, POPDC1, POPDC1-AS1, POPDC3, POR,
PORCN, POSTN, POT1, POU2AF3, POU2F1, POU2F2, POU2F3, POU3F1, POU3F2, POU3F3, POU3F4, POU4F1, POU4F2, POU4F3, POU6F1, PP12613, PPA1, PPA2, PPAN, PPAN-P2RY11, PPARA, PPARD, PPARG, PPARGC1A, PPARGC1B,
PPAT, PPCDC, PPCS, PPDPF, PPFIA1, PPFIA2, PPFIA3, PPFIBP1, PPFIBP2, PPHLN1, PPIA, PPIB, PPIC, PPID, PPIE, PPIEL, PPIF, PPIG, PPIH, PPIL1, PPIL2, PPIL3, PPIL4, PPIL6, PPL,
PPM1B, PPM1D, PPM1E, PPM1F, PPM1G, PPM1H, PPM1J, PPM1K, PPM1L, PPM1M, PPM1N, PPME1, PPOX, PPP1CA, PPP1CC, PPP1R12A, PPP1R12B, PPP1R12C, PPP1R13B, PPP1R13L, PPP1R14A, PPP1R14C, PPP1R15A, PPP1R1B, PPP1R2,
PPP1R21, PPP1R26, PPP1R27, PPP1R35, PPP1R36, PPP1R37, PPP1R3B, PPP1R3C, PPP1R3D, PPP1R3E, PPP1R3F, PPP1R3G, PPP1R42, PPP1R7, PPP1R8, PPP1R9B, PPP2CA, PPP2CB, PPP2R1A, PPP2R1B, PPP2R2C, PPP2R3A, PPP2R3B, PPP2R3C, PPP2R5A,
PPP2R5B, PPP2R5C, PPP2R5D, PPP2R5E, PPP3CA, PPP3CA-DT, PPP3CB, PPP3CC, PPP3R1, PPP4C, PPP4R1, PPP4R1L, PPP4R2, PPP4R4, PPP5C, PPP6C, PPP6R1, PPP6R2, PPP6R3, PPRC1, PPT1, PPTC7, PPWD1, PQBP1, PRADC1,
PRAF2, PRAG1, PRC1, PRCC, PRCP, PRDM1, PRDM10, PRDM10-DT, PRDM11, PRDM12, PRDM15, PRDM16, PRDM2, PRDM4, PRDM5, PRDM6, PRDM7, PRDM8, PRDX1, PRDX2, PRDX3, PRDX4, PRDX5, PRDX6, PREB,
PRECSIT, PRELID1, PRELID2, PREP, PREPL, PREX1, PREX2, PRH1-PRR4, PRICKLE1, PRICKLE2, PRICKLE3, PRICKLE4, PRIM1, PRIM2, PRIMA1, PRIMPOL, PRINS, PRKAA1, PRKAA2, PRKAB1, PRKACA, PRKACB, PRKAG1, PRKAG2, PRKAR1A,
PRKAR1B, PRKAR2A, PRKAR2B, PRKCA, PRKCB, PRKCD, PRKCE, PRKCG, PRKCH, PRKCI, PRKCQ, PRKCSH, PRKCZ, PRKD1, PRKD2, PRKD3, PRKDC, PRKG1, PRKN, PRKRA, PRKRIP1, PRKX, PRLR, PRM3, PRMT1,
PRMT2, PRMT2IP, PRMT3, PRMT5, PRMT6, PRMT7, PRMT8, PRMT9, PRND, PROCA1, PROCR, PRODH, PROM1, PROM2, PRORP, PRORSD1P, PROS1, PROSER1, PROSER2, PROSER3, PROX1, PRP4K, PRPF18, PRPF19, PRPF3,
PRPF31, PRPF38A, PRPF38B, PRPF39, PRPF4, PRPF40A, PRPF40B, PRPF6, PRPF8, PRPS1, PRPS2, PRPSAP1, PRPSAP2, PRR11, PRR12, PRR13, PRR14, PRR14L, PRR15, PRR16, PRR18, PRR19, PRR29, PRR5-ARHGAP8, PRR7,
PRRC1, PRRC2C, PRRG1, PRRG2, PRRG4, PRRT1, PRRT2, PRRT3, PRRT4, PRRX1, PRSS12, PRSS22, PRSS23, PRSS27, PRSS3, PRSS33, PRSS35, PRSS36, PRSS8, PRTFDC1, PRTG, PRUNE1, PRUNE2, PRXL2A, PRXL2B,
PRXL2C, PSAP, PSAT1, PSCA, PSD3, PSEN1, PSEN2, PSENEN, PSIP1, PSKH1, PSMA1, PSMA2, PSMA3, PSMA3-AS1, PSMA4, PSMA5, PSMA6, PSMA7, PSMB1, PSMB10, PSMB2, PSMB4, PSMB5, PSMB6, PSMB7,
PSMB8, PSMC1, PSMC2, PSMC3IP, PSMC4, PSMC5, PSMC6, PSMD1, PSMD10, PSMD11, PSMD12, PSMD13, PSMD14, PSMD2, PSMD3, PSMD4, PSMD5, PSMD6, PSMD7, PSMD8, PSMD9, PSME1, PSME2, PSME3, PSME3IP1,
PSME4, PSMG1, PSMG2, PSMG3, PSMG4, PSORS1C2, PSPC1, PSPH, PSRC1, PSTK, PSTPIP1, PSTPIP2, PTAFR, PTAR1, PTBP2, PTBP3, PTCD1, PTCD2, PTCD3, PTCH1, PTCH2, PTCHD1, PTCHD4, PTDSS1, PTDSS2,
PTEN, PTENP1, PTER, PTGDR, PTGDS, PTGER2, PTGER3, PTGES, PTGES2, PTGES3, PTGFR, PTGR1, PTGR2, PTGS1, PTGS2, PTH2R, PTHLH, PTK2, PTK2B, PTK6, PTK7, PTMA, PTMS, PTOV1, PTP4A1,
PTP4A2, PTPA, PTPDC1, PTPMT1, PTPN11, PTPN12, PTPN13, PTPN18, PTPN2, PTPN21, PTPN23, PTPN3, PTPN4, PTPN5, PTPN6, PTPN9, PTPRD, PTPRF, PTPRG, PTPRJ, PTPRK, PTPRM, PTPRN, PTPRO, PTPRS,
PTPRU, PTPRZ1, PTRH1, PTRH2, PTRHD1, PTS, PTTG1, PTTG1IP, PTX3, PUDP, PUF60, PUM1, PUM3, PURA, PURB, PURG, PUS1, PUS10, PUS3, PUS7, PUS7L, PUSL1, PVR, PVT1, PWP1,
PWP2, PWWP2A, PWWP2B, PWWP3B, PXDC1, PXDN, PXK, PXMP2, PXMP4, PXT1, PXYLP1, PYCARD, PYCR1, PYCR2, PYCR3, PYDC1, PYGB, PYGO1, PYGO2, PYROXD1, PYROXD2, PYY, PYY2, QARS, QDPR,
QKI, QNG1, QPCT, QPCTL, QRFPR, QRICH1, QRSL1, QSER1, QSOX1, QSOX2, QTGAL, QTMAN, QTRT1, QTRT2, R3HCC1, R3HCC1L, R3HDM1, R3HDM4, RAB10, RAB11A, RAB11B, RAB11FIP1, RAB11FIP2, RAB11FIP3, RAB11FIP4,
RAB11FIP5, RAB12, RAB13, RAB15, RAB17, RAB18, RAB19, RAB1A, RAB1B, RAB20, RAB21, RAB22A, RAB23, RAB24, RAB25, RAB26, RAB27A, RAB27B, RAB28, RAB29, RAB2A, RAB2B, RAB30, RAB31, RAB32,
RAB33A, RAB33B, RAB34, RAB35, RAB36, RAB39A, RAB3A, RAB3B, RAB3C, RAB3D, RAB3GAP1, RAB3GAP2, RAB3IL1, RAB3IP, RAB40B, RAB40C, RAB42, RAB43, RAB4A, RAB4B, RAB4B-EGLN2, RAB5A, RAB5B, RAB5C, RAB5IF,
RAB6A, RAB6B, RAB7A, RAB8A, RAB8B, RAB9B, RABAC1, RABEP1, RABEP2, RABEPK, RABGAP1, RABGAP1L, RABGEF1, RABGGTA, RABGGTB, RABIF, RABL2A, RABL2B, RABL3, RABL6, RAC1, RAC2, RAC3, RACGAP1, RACK1,
RAD1, RAD17, RAD18, RAD21, RAD21-AS1, RAD21L1, RAD23A, RAD23B, RAD50, RAD51, RAD51AP1, RAD51AP2, RAD51B, RAD51C, RAD51D, RAD51L3-RFFL, RAD52, RAD54B, RAD54L, RAD9A, RAD9B, RADIL, RADX, RAE1, RAET1E,
RAET1G, RAET1K, RAET1L, RAF1, RAI14, RAI2, RALA, RALB, RALBP1, RALGAPA1, RALGAPA2, RALGAPB, RALGDS, RALGPS1, RALGPS2, RALY, RALYL, RAMAC, RAMP1, RAMP2, RAN, RANBP1, RANBP10, RANBP17, RANBP2,
RANBP3, RANBP3L, RANBP6, RANBP9, RANGAP1, RANGRF, RAP1A, RAP1B, RAP1GAP, RAP1GDS1, RAP2A, RAP2B, RAP2C, RAPGEF1, RAPGEF4, RAPGEF5, RAPGEF6, RAPGEFL1, RAPH1, RARA, RARB, RARG, RARRES1, RARS1, RARS2,
RASA1, RASA2, RASA3, RASAL1, RASAL2, RASD1, RASD2, RASEF, RASGEF1B, RASGEF1C, RASGRF2, RASGRP1, RASGRP2, RASIP1, RASL10A, RASL10B, RASL11A, RASL11B, RASSF10, RASSF2, RASSF3, RASSF4, RASSF6, RASSF7, RASSF8,
RASSF9, RAVER1, RAVER2, RAX, RB1, RB1CC1, RBAK, RBAK-RBAKDN, RBBP4, RBBP5, RBBP6, RBBP7, RBBP8, RBBP9, RBCK1, RBFA, RBFOX2, RBIS, RBKS, RBL1, RBL2, RBM10, RBM11, RBM12, RBM12B,
RBM12B-AS1, RBM14, RBM14-RBM4, RBM15, RBM17, RBM18, RBM19, RBM20, RBM22, RBM23, RBM24, RBM25, RBM26, RBM26-AS1, RBM27, RBM28, RBM3, RBM33, RBM34, RBM38, RBM39, RBM4, RBM41, RBM42, RBM43,
RBM45, RBM47, RBM48, RBM4B, RBM5, RBM6, RBM7, RBM8A, RBMS1, RBMS2, RBMX, RBMX2, RBMXL1, RBP1, RBP4, RBP5, RBP7, RBPJ, RBPMS, RBPMS2, RBSN, RBX1, RC3H2, RCAN1, RCAN2,
RCAN3, RCAN3AS, RCBTB1, RCBTB2, RCC1, RCC2, RCCD1, RCE1, RCHY1, RCL1, RCN1, RCN2, RCN3, RCOR1, RCOR2, RCOR3, RCSD1, RDH10, RDH11, RDH13, RDH14, RDM1, RDX, RECK, RECQL,
RECQL4, RECQL5, REEP1, REEP2, REEP3, REEP4, REEP5, REEP6, REL, RELA, RELB, RELCH, RELL1, RELL2, RELN, RELT, REPIN1, REPS1, REPS2, RER1, RERE, RERG, RESF1, REST, RET,
RETREG1, RETREG2, RETREG3, RETSAT, REV3L, REX1BD, REXO1, REXO2, REXO4, REXO6P, RFC1, RFC2, RFC3, RFC4, RFC5, RFESD, RFFL, RFK, RFNG, RFPL2, RFT1, RFTN1, RFWD3, RFX1, RFX2,
RFX3, RFX4, RFX5, RFX6, RFX7, RFX8, RFXANK, RFXAP, RGCC, RGL1, RGL2, RGMA, RGP1, RGPD5, RGPD8, RGS10, RGS11, RGS14, RGS16, RGS17, RGS19, RGS2, RGS4, RGS5, RGS6,
RGS7, RGS7BP, RGS9, RGS9BP, RHBDD1, RHBDD2, RHBDD3, RHBDF1, RHBDF2, RHBDL1, RHBDL2, RHBDL3, RHBG, RHCG, RHEB, RHEBL1, RHNO1, RHOA, RHOB, RHOBTB1, RHOBTB2, RHOBTB3, RHOC, RHOD, RHOF,
RHOH, RHOJ, RHOQ, RHOT1, RHOT2, RHOV, RHPN1, RHPN1-AS1, RHPN2, RIBC1, RIBC2, RIC1, RIC3, RIC8A, RIC8B, RICTOR, RIDA, RIF1, RIGI, RIIAD1, RILP, RILPL1, RILPL2, RIMKLA, RIMKLB,
RIMOC1, RIMS2, RIMS3, RIN1, RIN2, RIN3, RING1, RINL, RINT1, RIOK1, RIOK2, RIOK3, RIOX1, RIOX2, RIPK2, RIPK3, RIPOR1, RIPOR2, RIPOR3, RIPPLY2, RIPPLY3, RIT1, RITA1, RLF, RLIG1,
RLIM, RMC1, RMDN1, RMDN3, RMI1, RMI2, RMND1, RMND5A, RMND5B, RMP64, RMRP, RNASE4, RNASE7, RNASEH1, RNASEH2A, RNASEH2B, RNASEH2C, RNASEK, RNASEK-C17orf49, RNASEL, RNASET2, RND1, RND2, RNF10, RNF103,
RNF103-CHMP3, RNF11, RNF111, RNF113A, RNF114, RNF115, RNF121, RNF122, RNF123, RNF125, RNF126, RNF126P1, RNF13, RNF130, RNF135, RNF138, RNF138P1, RNF139, RNF141, RNF144A, RNF144B, RNF145, RNF146, RNF149, RNF150,
RNF152, RNF157, RNF166, RNF167, RNF169, RNF170, RNF175, RNF180, RNF181, RNF182, RNF185, RNF187, RNF19A, RNF19B, RNF2, RNF20, RNF207, RNF213, RNF214, RNF215, RNF216, RNF216P1, RNF217, RNF217-AS1, RNF220,
RNF224, RNF24, RNF25, RNF26, RNF31, RNF32, RNF32-DT, RNF34, RNF38, RNF39, RNF4, RNF40, RNF41, RNF44, RNF5P1, RNF6, RNF7, RNF8, RNFT1, RNFT2, RNGTT, RNH1, RNLS, RNMT, RNPC3,
RNPEP, RNPEPL1, RNPS1, RNU11, RNU12, RNU4ATAC, RNU6ATAC, ROBO2, ROBO3, ROBO4, ROCK1, ROCK1P1, ROCK2, ROGDI, ROM1, ROMO1, ROPN1L, ROR1, ROR2, RORA, RORB, RP1L1, RP2, RP9, RP9P,
RPA1, RPA2, RPA3, RPAIN, RPAP1, RPAP2, RPAP3, RPE, RPF1, RPF2, RPGR, RPGRIP1L, RPIA, RPL10, RPL10A, RPL11, RPL12, RPL13A, RPL13AP5, RPL14, RPL15, RPL18, RPL18A, RPL19, RPL21,
RPL21P28, RPL22, RPL22L1, RPL23, RPL23A, RPL23AP53, RPL23AP7, RPL23AP82, RPL24, RPL26, RPL26L1, RPL27, RPL27A, RPL28, RPL29, RPL29P2, RPL30, RPL31, RPL32, RPL32P3, RPL34, RPL35, RPL35A, RPL36, RPL36A,
RPL36A-HNRNPH2, RPL36AL, RPL37, RPL37A, RPL38, RPL39, RPL39L, RPL3L, RPL4, RPL41, RPL5, RPL6, RPL7, RPL7A, RPL7L1, RPL9, RPLP0, RPLP1, RPLP2, RPN1, RPN2, RPP14, RPP25, RPP25L, RPP30,
RPP38, RPP38-DT, RPP40, RPPH1, RPRD1A, RPRD1B, RPRD2, RPRM, RPRML, RPS10, RPS10-NUDT3, RPS11, RPS12, RPS13, RPS14, RPS15, RPS16, RPS19, RPS19BP1, RPS2, RPS20, RPS21, RPS23, RPS25, RPS26,
RPS27, RPS27A, RPS27L, RPS28, RPS29, RPS2P32, RPS3A, RPS5, RPS6, RPS6KA1, RPS6KA2, RPS6KA3, RPS6KA4, RPS6KA5, RPS6KA6, RPS6KB1, RPS6KB2, RPS6KC1, RPS6KL1, RPS7, RPS8, RPS9, RPSA, RPSA2, RPSAP52,
RPTOR, RPUSD1, RPUSD2, RPUSD3, RPUSD4, RRAD, RRAGA, RRAGB, RRAGC, RRAGD, RRAS, RRBP1, RRM1, RRM2, RRM2B, RRN3, RRN3P1, RRN3P3, RRP1, RRP12, RRP15, RRP1B, RRP36, RRP7A, RRP7BP,
RRP8, RRP9, RRS1, RSAD1, RSAD2, RSBN1, RSBN1L, RSF1, RSL1D1, RSL24D1, RSPH1, RSPH14, RSPH3, RSPH4A, RSPH9, RSPO2, RSPO3, RSPRY1, RSRC1, RSRC2, RSRP1, RSU1, RTBDN, RTCA, RTCB,
RTEL1, RTEL1-TNFRSF6B, RTF1, RTF2, RTKN, RTKN2, RTL10, RTL5, RTL6, RTL8A, RTL8B, RTL8C, RTL9, RTN1, RTN2, RTN3, RTN4, RTN4IP1, RTN4R, RTN4RL1, RTN4RL2, RTP4, RTRAF, RTTN, RUBCN,
RUBCNL, RUFY1, RUFY2, RUMY1, RUMY2, RUMY4, RUNDC1, RUNDC3A, RUNDC3B, RUNX1, RUNX1T1, RUSC1-AS1, RUSC2, RUSF1, RUVBL1, RUVBL2, RWDD1, RWDD2A, RWDD2B, RWDD3, RWDD4, RXFP3, RXFP4, RXRA, RXRG,
RYBP, RYK, RYR3, S100A1, S100A10, S100A11, S100A13, S100A16, S100A2, S100A3, S100A4, S100A6, S100A9, S100PBP, S1PR1, S1PR2, S1PR3, S1PR4, S1PR5, SAAL1, SAC3D1, SACK1A, SACK1B, SACK1C, SACK1D,
SACK1H, SACM1L, SAE1, SAFB, SAFB2, SALL1, SALL2, SALL4, SAMD1, SAMD10, SAMD12, SAMD12-AS1, SAMD13, SAMD14, SAMD15, SAMD4A, SAMD4B, SAMD5, SAMD8, SAMD9, SAMD9L, SAMHD1, SAMM50, SAMTOR, SANBR,
SAP130, SAP18, SAP30, SAP30BP, SAP30L, SAPCD2, SAR1A, SAR1B, SARAF, SARDH, SARM1, SARNP, SARS1, SARS2, SART1, SART3, SASH1, SASS6, SAT1, SAT2, SATL1, SAV1, SAXO2, SAXO6, SAYSD1,
SBDS, SBDSP1, SBF1, SBF2, SBK1, SC5D, SCAF1, SCAF11, SCAF4, SCAF8, SCAI, SCAMP1, SCAMP2, SCAMP3, SCAMP4, SCAMP5, SCAND1, SCAND2P, SCAP, SCARA3, SCARB1, SCARB2, SCARF1, SCARF2, SCARNA13,
SCARNA16, SCARNA17, SCARNA2, SCCPDH, SCD, SCD5, SCEL, SCFD1, SCFD2, SCG2, SCG3, SCG5, SCGB1C1, SCGN, SCIN, SCLT1, SCLY, SCMH1, SCML1, SCML2, SCN1B, SCN2B, SCN3B, SCN4A, SCN4B,
SCN5A, SCN8A, SCN9A, SCNM1, SCNN1A, SCNN1B, SCNN1G, SCO1, SCO2, SCP2, SCPEP1, SCRIB, SCRN1, SCRN2, SCRN3, SCRT1, SCUBE2, SCUBE3, SCYL1, SCYL2, SCYL3, SDAD1, SDC2, SDC3, SDCBP,
SDCBP2, SDCCAG8, SDE2, SDF2, SDF2L1, SDF4, SDHA, SDHAF1, SDHAF2, SDHAF3, SDHAF4, SDHAP1, SDHAP2, SDHAP3, SDHB, SDHC, SDHD, SDK1, SDK2, SDR16C5, SDR39U1, SDR42E1, SDSL, SEC11A, SEC11C,
SEC13, SEC14L1, SEC14L2, SEC14L5, SEC16A, SEC22A, SEC22B, SEC22C, SEC23A, SEC23B, SEC23IP, SEC24A, SEC24B, SEC24B-AS1, SEC24C, SEC24D, SEC31A, SEC61A1, SEC61A2, SEC61B, SEC61G, SEC62, SEC63, SECISBP2, SECISBP2L,
SECTM1, SEH1L, SEL1L, SEL1L3, SELENBP1, SELENOF, SELENOH, SELENOI, SELENOK, SELENOM, SELENON, SELENOO, SELENOP, SELENOT, SELENOV, SELENOW, SELL, SEM1, SEMA3A, SEMA3C, SEMA3E, SEMA4B, SEMA4C, SEMA4F, SEMA5A,
SEMA5B, SEMA6A, SEMA6C, SEMA6D, SEMA7A, SENP1, SENP2, SENP3, SENP3-EIF4A1, SENP5, SENP6, SENP7, SEPHS1, SEPHS2, SEPSECS, SEPT5-GP1BB, SEPTIN10, SEPTIN11, SEPTIN2, SEPTIN3, SEPTIN5, SEPTIN6, SEPTIN7, SEPTIN7P2, SEPTIN7P9,
SEPTIN8, SERAC1, SERBP1, SERF2, SERF2-C15ORF63, SERGEF, SERHL, SERHL2, SERINC1, SERINC3, SERINC4, SERINC5, SERP1, SERP2, SERPINB1, SERPINB13, SERPINB2, SERPINB5, SERPINB6, SERPINB8, SERPINB9, SERPINE1, SERPINF1, SERPING1, SERPINH1,
SERPINI1, SERTAD1, SERTAD2, SERTAD3, SERTAD4, SERTAD4-AS1, SESN1, SESN3, SESTD1, SETBP1, SETD1A, SETD2, SETD3, SETD4, SETD5, SETD6, SETD7, SETD9, SETDB1, SETDB2, SETMAR, SETX, SEZ6L2, SF1, SF3A1,
SF3A2, SF3A3, SF3B1, SF3B2, SF3B3, SF3B4, SF3B5, SF3B6, SFI1, SFMBT1, SFMBT2, SFN, SFPQ, SFR1, SFRP1, SFRP5, SFSWAP, SFT2D1, SFT2D2, SFT2D3, SFTA1P, SFXN1, SFXN2, SFXN3, SFXN4,
SFXN5, SGCB, SGCE, SGCZ, SGF29, SGIP1, SGK1, SGK3, SGMS1, SGMS2, SGO1, SGO2, SGPL1, SGPP1, SGPP2, SGSH, SGSM1, SGSM2, SGSM3, SGTA, SGTB, SH2B1, SH2B3, SH2D1A, SH2D2A,
SH2D3A, SH2D4A, SH2D4B, SH2D5, SH3BGR, SH3BGRL, SH3BGRL2, SH3BGRL3, SH3BP1, SH3BP2, SH3BP4, SH3BP5L, SH3D19, SH3GL1, SH3GL2, SH3GL3, SH3GLB1, SH3GLB2, SH3KBP1, SH3PXD2B, SH3RF1, SH3RF3, SH3TC1, SH3TC2, SH3YL1,
SHANK3, SHARPIN, SHBG, SHC2, SHC3, SHC4, SHCBP1, SHCBP1L, SHF, SHFL, SHH, SHISA2, SHISA3, SHISA4, SHISA5, SHISA6, SHISA8, SHISAL1, SHISAL2A, SHISAL2B, SHKBP1, SHLD1, SHLD2, SHMT1, SHMT2,
SHOC2, SHOX2, SHPK, SHPRH, SHQ1, SHROOM1, SHROOM2, SHROOM3, SHROOM4, SHTN1, SIAH1, SIAH2, SIAH3, SIDT1, SIDT2, SIGIRR, SIGMAR1, SIK1, SIK2, SIK3, SIKE1, SIL1, SIN3B, SINHCAF, SIPA1,
SIPA1L3, SIRAL1, SIRAL2, SIRPA, SIRPB2, SIRT1, SIRT2, SIRT3, SIRT4, SIRT5, SIRT6, SIRT7, SIVA1, SIX1, SIX2, SIX3, SIX4, SIX5, SKA1, SKA2, SKA3, SKAP1, SKAP2, SKIL, SKOR1,
SKP1, SKP2, SLAIN1, SLAIN2, SLAMF7, SLBP, SLC10A3, SLC10A4, SLC10A7, SLC11A2, SLC12A2, SLC12A4, SLC12A5, SLC12A6, SLC12A7, SLC12A8, SLC12A9, SLC13A3, SLC13A5, SLC15A1, SLC15A3, SLC15A4, SLC16A1, SLC16A10, SLC16A11,
SLC16A12, SLC16A13, SLC16A14, SLC16A2, SLC16A3, SLC16A5, SLC16A6, SLC16A8, SLC16A9, SLC17A5, SLC17A7, SLC18A3, SLC18B1, SLC19A1, SLC19A2, SLC19A3, SLC1A1, SLC1A2, SLC1A3, SLC1A4, SLC20A1, SLC20A2, SLC22A15, SLC22A16, SLC22A17,
SLC22A23, SLC22A3, SLC22A4, SLC22A5, SLC24A2, SLC24A3, SLC24A4, SLC25A1, SLC25A10, SLC25A11, SLC25A12, SLC25A13, SLC25A14, SLC25A15, SLC25A16, SLC25A17, SLC25A19, SLC25A20, SLC25A21, SLC25A22, SLC25A23, SLC25A24, SLC25A25, SLC25A27, SLC25A28,
SLC25A29, SLC25A3, SLC25A30, SLC25A32, SLC25A33, SLC25A35, SLC25A36, SLC25A38, SLC25A39, SLC25A4, SLC25A40, SLC25A42, SLC25A43, SLC25A44, SLC25A45, SLC25A46, SLC25A48, SLC25A5, SLC25A5-AS1, SLC25A51, SLC25A53, SLC25A6, SLC26A10P, SLC26A11, SLC26A2,
SLC26A4, SLC26A5, SLC26A6, SLC26A8, SLC27A1, SLC27A2, SLC27A3, SLC27A4, SLC27A6, SLC29A2, SLC29A3, SLC2A11, SLC2A12, SLC2A13, SLC2A2, SLC2A3, SLC2A4, SLC2A4RG, SLC2A5, SLC2A6, SLC2A8, SLC30A1, SLC30A10, SLC30A3, SLC30A4,
SLC30A5, SLC30A6, SLC30A7, SLC30A9, SLC31A1, SLC31A2, SLC33A1, SLC33A2, SLC34A2, SLC35A1, SLC35A2, SLC35A3, SLC35A4, SLC35A5, SLC35B1, SLC35B2, SLC35B3, SLC35B4, SLC35C1, SLC35D1, SLC35D2, SLC35D3, SLC35E1, SLC35E2B, SLC35E3,
SLC35E4, SLC35F1, SLC35F2, SLC35F3, SLC35F5, SLC35F6, SLC35G1, SLC35G2, SLC35H1, SLC36A1, SLC36A4, SLC37A2, SLC37A3, SLC37A4, SLC38A10, SLC38A11, SLC38A3, SLC38A4, SLC38A5, SLC38A6, SLC38A7, SLC38A9, SLC39A1, SLC39A10, SLC39A11,
SLC39A13, SLC39A14, SLC39A2, SLC39A3, SLC39A6, SLC39A8, SLC39A9, SLC3A2, SLC40A1, SLC41A1, SLC43A1, SLC43A2, SLC43A3, SLC44A1, SLC44A2, SLC44A3, SLC45A3, SLC45A4, SLC46A1, SLC46A2, SLC46A3, SLC47A1, SLC48A1, SLC49A4, SLC4A11,
SLC4A1AP, SLC4A2, SLC4A3, SLC4A4, SLC60A2, SLC61A1, SLC66A1, SLC66A1LP, SLC66A2, SLC66A3, SLC67A1, SLC67A1-AS, SLC67A2, SLC71A1, SLC71A2, SLC71A3P, SLC75A1, SLC9A3-OT1, SLEAR, SLF1, SLF2, SLIRP-OT1, SLX9, SMIM26, SMIM29,
SNHG28, SNHG29, SNHG32, SNORD138, SNORD139, SNU13, SPACA9, SPEN-AS1, SPINDOC, SPMAP1, SPMIP4, SPOUT1, SPRING1, STEEP1, STMP1, STN1, STUM, STYXL2, SVBP, TAFA2, TAFA3, TAFA4, TAFA5, TAMALIN, TASOR,
TASOR2, TEDC1, TEDC2, TENT2, TENT4A, TENT4B, TENT5A, TENT5B, TENT5C, TENT5D, TEPSIN, TESMIN, THAP12, TIMCC, TIMM29, TLCD3A, TLE5, TLNRD1, TMEM121B, TMEM131L, TMEM250, TMEM266, TMEM267, TMEM268, TMEM277P,
TMEM94, TMT1A, TNFRSF10A-DT, TOGARAM1, TOP6BL, TRAPPC14, TRIR, TRMO, TRMT9B, TSLIG2, TSLIG3A, TSLIG3B, TSLIG3C, TWNK, UQCC4, UQCC6, USF3, UTP25, UTP4, VCF1, VCF2, VIRMA, VMA22, VPS26C, VPS35L,
VPS50, VSIR, WASHC2A, WASHC2C, WASHC3, WASHC4, WASHC5, WDCP, WHRN, XTBD1, YJU2, YJU2B, YWHAH-AS1, ZBED11, ZBED8L, ZFTA, ZFTRAF1, ZNF22-AS1, ZNF473CR, ZNF875, ZNG1A, ZNG1B, ZNG1C, ZNG1E
